Gene set: compact
Species: Homo sapiens
Database: Harmonizome dataset GeneRIF Biological Term Annotations
Set type: biological term
Association: gene-biological term associations from literature-supported statements describing functions of genes
Measurement: association by literature curation

Genes (60):
- ACE (angiotensin I converting enzyme)
- APOA1 (apolipoprotein A1)
- APP (amyloid beta precursor protein)
- AR (androgen receptor)
- B2M (beta-2-microglobulin)
- BCL6 (BCL6 transcription repressor)
- BLM (BLM RecQ like helicase)
- C1QA (complement C1q A chain)
- C1QB (complement C1q B chain)
- C1QC (complement C1q C chain)
- CAMK2B (calcium/calmodulin dependent protein kinase II beta)
- CARTPT (CART prepropeptide)
- CENPS (centromere protein S)
- CFH (complement factor H)
- CHD7 (chromodomain helicase DNA binding protein 7)
- COL1A1 (collagen type I alpha 1 chain)
- CRP (C-reactive protein)
- CRYGS (crystallin gamma S)
- CYP2A6 (cytochrome P450 family 2 subfamily A member 6)
- F2R (coagulation factor II thrombin receptor)
- FANCM (FA complementation group M)
- FGA (fibrinogen alpha chain)
- FLNA (filamin A)
- H4C16 (H4 histone 16)
- HCRT (hypocretin neuropeptide precursor)
- HTT (huntingtin)
- KPNB1 (karyopherin subunit beta 1)
- L3MBTL1 (L3MBTL histone methyl-lysine binding protein 1)
- LRIF1 (ligand dependent nuclear receptor interacting factor 1)
- MIR17 (microRNA 17)
- MIR92A1 (microRNA 92a-1)
- MMP1 (matrix metallopeptidase 1)
- MPZ (myelin protein zero)
- NAA10 (N-alpha-acetyltransferase 10, NatA catalytic subunit)
- NPM1 (nucleophosmin 1)
- NUP153 (nucleoporin 153)
- OXTR (oxytocin receptor)
- PARN (poly(A)-specific ribonuclease)
- PILRA (paired immunoglobin like type 2 receptor alpha)
- PRKN (parkin RBR E3 ubiquitin protein ligase)
- PRNP (prion protein (Kanno blood group))
- PRPF18 (pre-mRNA processing factor 18)
- PSAP (prosaposin)
- PSCA (prostate stem cell antigen)
- PTPN4 (protein tyrosine phosphatase non-receptor type 4)
- RUVBL1 (RuvB like AAA ATPase 1)
- RUVBL2 (RuvB like AAA ATPase 2)
- SLC25A24 (solute carrier family 25 member 24)
- SMCHD1 (structural maintenance of chromosomes flexible hinge domain containing 1)
- SMYD3 (SET and MYND domain containing 3)
- SNCA (synuclein alpha)
- SQSTM1 (sequestosome 1)
- STRA13
- TET2 (tet methylcytosine dioxygenase 2)
- THBS1 (thrombospondin 1)
- TOP2A (DNA topoisomerase II alpha)
- TP53 (tumor protein p53)
- U2AF2 (U2 small nuclear RNA auxiliary factor 2)
- UBE2E1 (ubiquitin conjugating enzyme E2 E1)
- VANGL1 (VANGL planar cell polarity protein 1)
